# histiocyte

Organism: Homo sapiens
Source: Harmonizome dataset TISSUES Text-mining Tissue Protein Expression Evidence Scores
Set type: tissue
Association: protein-tissue associations from automated text-mining of biomedical literature
Measurement: association by text-mining

A nonmotile macrophage of extravascular tissues and especially connective tissue. (BRENDA Tissue and Enzyme Source Ontology, BTO_0000602)

Genes (257):
CD68, LYZ, CD163, S100A9, GJB6, ACP3, EDA, PGM1, CSF1R, CD4, FUT4, TIA1, PTPRC, CD79A, ITGAM, TNF, B3GAT1, FTL, CD34, FTH1, CSF1, HAVCR1, CHIT1, GBA1, BCL6,
STAB1, CSF2, IL1B, FSCN3, FSCN2, HBA1, ENDOU, IL6, HBA2, IL2RA, ITGAX, PAX5, CD5, PHYH, ALK, MPO, FOXO4, VSIG4, CCR2, FCGR1A, ALPG, ALPL, ALPP, NCAM1, SLC29A3,
MMGT1, SLC48A1, CCL2, FSCN1, SIGLEC16, GUSB, CHID1, CD1A, ITGAD, PRF1, CRP, ABCA1, SCARB2, MRC1, TGFB1, MMP9, CTSB, UNC13D, CCR5, SIGLEC11, ITGAL, CD36, AFF2, APOE, CX3CR1,
SCARB1, TNFRSF8, GZMB, F8, OAT, FN1, PAX2, MLANA, CD33, STX11, CR1, IL4, MMP1, CEACAM6, POU2AF1, IL1A, PDGFRB, PCNA, SMPD1, ICAM1, KRT7, CCL3, HAMP, CTSK, IL10,
AKAP17A, MB, TLR4, CTSD, ENO2, CD14, S100A8, CD1C, CD22, MMP12, PDLIM7, SFTPD, CD7, NAA11, CXCL14, CD163L1, TRPM3, SPI1, LYVE1, CRNN, TP53, HIGD1A, ICAM3, IL2, F3,
PROS1, IFNA1, IL34, MARCO, ZNF335, STXBP2, MRPL1, CCL18, TFRC, CD209, FGR, SLC4A1AP, CD74, ABCG1, SERPING1, NLRP3, RIMS3, SERPINA1, HP, LDLR, CLEC6A, HPR, CCL24, ALDH3B1, TLR2,
SNX17, KRT5, CD207, LPAR6, HMGA2, CD19, LDHD, MEFV, MITF, PLIN2, NDUFAB1, DNAH8, CXCL9, CALD1, ACE, CXCL13, FCGR3A, KRT20, CD44, DEFB106B, MTX3, TMEM200C, TMEM200A, IRF4, ROMO1,
SMUG1, PRAMEF10, FASLG, PTGS2, SPIC, TRPM2, WDR76, CCL17, TIMP1, NELFCD, VIM, FCN3, MYB, HAVCR2, HMOX1, SPP1, MMP2, CALB2, BCL2, PML, IL13, ASAH1, NOS2, ADGRV1, FCN2,
CD86, FOXP3, CX3CL1, C5AR1, PLA2G15, DOK3, FES, PRSS3, PGM3, IL1RN, CXCR3, TYROBP, DECR1, LIM2, NPC1, HLA-B, GLYATL1, NPTN, SH2D1A, CD58, CMKLR1, SLC25A30, FCAR, PSG9, EMP3,
HYLS1, ACSBG1, SERPINA9, CCL8, TNFSF8, MST1, MERTK, APOBEC3A, NT5E, CARD17P, GPR15, BSG, SERP1, HTR2B, CD37, TG, KIFBP, HTR7, CXCL10, ARG1, HCAR1, TARP, MMP3, HDAC11, CD63,
HLA-DRB1, TF, CD40, ESAM, IL3RA, MBD5, B2M
